Organism: Homo sapiens
Source: Gene Ontology annotations
Aspect: biological process
Evidence codes: IDA direct assay; IEA electronic annotation; IMP mutant phenotype; ISS sequence or structural similarity; TAS traceable author statement

Genes annotated directly (7):
- BCDIN3D (BCDIN3 domain containing RNA methyltransferase): involved in, TAS
- DDX17 (DEAD-box helicase 17): involved in, IMP PMID:27478153
- DICER1 (dicer 1, ribonuclease III): involved in, TAS
- KHSRP (KH-type splicing regulatory protein): involved in, IMP PMID:27478153
- TUT4 (terminal uridylyl transferase 4): involved in, IDA PMID:25979828; ISS; IEA
- TUT7 (terminal uridylyl transferase 7): involved in, IDA PMID:25979828; IDA PMID:28671666; IEA
- XPO5 (exportin 5): involved in, TAS

Further genes annotated to more specific terms (13):
- ELOB (elongin B)
- OIP5-AS1 (OIP5 antisense RNA 1)
- ZC3H12A (zinc finger CCCH-type containing 12A)
- TENT2 (terminal nucleotidyltransferase 2)
- LIN28A (lin-28 RNA binding posttranscriptional regulator A)
- ELOC (elongin C)
- SND1 (staphylococcal nuclease and tudor domain containing 1)
- LIN28B (lin-28 RNA binding posttranscriptional regulator B)
- ZSWIM8 (zinc finger SWIM-type containing 8)
- TENT4B (terminal nucleotidyltransferase 4B)
- DDX5 (DEAD-box helicase 5)
- PARN (poly(A)-specific ribonuclease)
- DIS3L2 (DIS3 like 3'-5' exoribonuclease 2)

GO term: miRNA metabolic process
The chemical reactions and pathways involving miRNA, microRNA, a class of single-stranded RNA molecules of about 21-23 nucleotides in length, which regulates gene expression.
Identifier: GO:0010586
Synonyms: microRNA metabolic process
Parent terms: is a RNA metabolic process
Child terms with annotated genes: miRNA catabolic process (13); miRNA transcription (2)
